# mmu-miR-30e

Organism: Mus musculus
Source: miRecords validated targets

Validated targets (1):
- Bcl2 (B cell leukemia/lymphoma 2): PMID 21415464
